microRNA set: chr5 173488331 173490238
Species: Rattus norvegicus
Database: miEAA, miRBase Cluster precursor

microRNAs (4):
- rno-mir-200a
- rno-mir-200b
- rno-mir-3548
- rno-mir-429
